microRNA set: GO0060736 prostate gland growth
Species: Homo sapiens
Database: miEAA, miRWalk GO mature

microRNAs (56):
hsa-let-7b-5p, hsa-let-7f-5p, hsa-miR-101-3p, hsa-miR-103a-3p, hsa-mir-106a, hsa-miR-106a-5p, hsa-mir-106b, hsa-miR-106b-5p, hsa-miR-107, hsa-miR-124-3p, hsa-miR-128-3p, hsa-miR-130b-3p, hsa-miR-141-3p, hsa-miR-144-3p, hsa-miR-149-5p, hsa-miR-16-5p, hsa-miR-17-5p, hsa-miR-181a-5p, hsa-miR-181b-5p, hsa-miR-185-5p, hsa-miR-18a-5p, hsa-miR-191-5p, hsa-miR-193b-3p, hsa-miR-19a-3p, hsa-miR-19b-3p,
hsa-miR-20a-5p, hsa-miR-21-5p, hsa-miR-214-3p, hsa-miR-216a-5p, hsa-miR-217-5p, hsa-miR-22-3p, hsa-miR-221-3p, hsa-miR-222-3p, hsa-miR-23a-3p, hsa-miR-23b-3p, hsa-miR-24-3p, hsa-miR-26a-5p, hsa-miR-26b-5p, hsa-miR-27a-3p, hsa-miR-29a-3p, hsa-miR-29b-3p, hsa-miR-29c-3p, hsa-miR-324-3p, hsa-miR-335-5p, hsa-miR-339-5p, hsa-miR-340-5p, hsa-miR-375-3p, hsa-miR-424-5p, hsa-miR-488-5p, hsa-miR-494-3p,
hsa-miR-519a-3p, hsa-miR-519c-3p, hsa-miR-519d-3p, hsa-miR-615-3p, hsa-miR-93-5p, hsa-miR-98-5p
